fructose:proton symporter activity
Schizosaccharomyces pombe, Gene Ontology annotations

Enables the transfer of a solute or solutes from one side of a membrane to the other according to the reaction: fructose + H+ = fructose + H+.

Identifier: GO:0055054
Synonyms: fructose:hydrogen symporter activity
Parent terms: is a fructose transmembrane transporter activity; is a hexose:proton symporter activity
Aspect: molecular function
Evidence codes: IDA direct assay

Shown not to apply (1):
- sut1 (plasma membrane sucrose/maltose:proton symporter Sut1): enables, IDA PMID:11136464
